Disease: Cerebrooculofacioskeletal Syndrome 1
Species: Homo sapiens
Database: DisGeNET, curated associations
UMLS: C0220722
Class: Congenital Abnormality

Associated genes (4):
- ERCC6 (ERCC excision repair 6, chromatin remodeling factor): score 0.74; CTD, GENOMICS_ENGLAND, UNIPROT; 2 papers
- ERCC2 (ERCC excision repair 2, TFIIH core complex helicase subunit): score 0.43; ORPHANET; 1 papers
- ERCC1 (ERCC excision repair 1, endonuclease non-catalytic subunit): score 0.32; ORPHANET; 1 papers
- ERCC5 (ERCC excision repair 5, endonuclease): score 0.32; ORPHANET; 1 papers
